Transcription factor: PAX3 (paired box 3)
Species: Homo sapiens
Database: ChEA3 tissue library, all tissues
Content: genes co-expressed with the factor in samples of this tissue

Co-expressed genes (300):
HELT, TLE1, CKB, TCF12, JAG1, DLL1, ASCL1, BOC, PCDH8, NKAIN3, TENM3, RP11-22B10.3, RP11-350D17.3, DLL3, WSCD1, RP4-682C21.2, ZIC3, TMEFF1, VANGL2, RP11-56B16.1, PCDHB2, CNTN6, SDK2, PTN, GLI3,
RCN1, CRISPLD1, COLGALT2, RP11-1070A24.1, CTD-2060C23.1, DCT, FZD3, VIM, OR9N1P, RP11-216N14.5, RP11-1070B7.2, FGFBP3, CDH2, MLANA, TYR, TTYH1, UBE2E3, ARMH4, ZIC1, PTPRS, SNCAIP, GCFC2, PON2, SOX10, ELMOD1,
CHD7, EDNRB, MMP17, RCN2, FAM181A, TPBG, PEG10, ZNF608, FRG2DP, PCDHGB6, ROBO1, CDON, CTD-2562G15.2, SEMA5B, RP11-576C2.1, PNMA1, ZNF474, RFX4, TMEM132D, SEC63, SPAG9, MACROH2A2, ZNF260, KIF1B, BLMH,
PMEL, PCDHA11, PFN2, DPYSL4, COL11A2, WLS, VN2R17P, MAP2, MACIR, TMSB10P2, QKI, TRIB2, LZTS1, C16orf78, SEPTIN2, RFX3, MITF, MID1, SDHCP4, GRIA1, JAM3, CDC42EP4, SLC24A5, AP000641.1, DENND2A,
POU5F1P4, RP11-492I2.1, GRIK1, PCBP4, MARCHF6, NIPSNAP1, PAX7, COL1A2, LOXL3, HES6, MRFAP1, RPL39P38, PSRC1, EPHA7, P2RX3, CYTH2, MAP2K5, AFDN, TAGLN3, CRB1, SOX1, LMO1, NTRK2, IGSF3, MAGED2,
POU3F3, LRP2, ADAMTS7, DCLK1, ASS1P2, FIGN, RHBDL3, DBN1, RGS20, TTBK2, ANXA2P1, GPM6B, USP11, RP11-475E11.2, RFTN2, MAGED1, SCHIP1, ZNF766, RPA2, CACHD1, IGFBP2, CNN3, CRY1, VGLL3, TRIM51,
NONO, RNF180, DBX1, ZKSCAN1, CPXM1, NINL, MAPK10, DCLK2, SH3BP4, MSI2, ITGB8, PUM1, EPHB1, WNT3A, TBCD, TUBB2B, PXDNL, FOXRED2, STOX2, ST8SIA2, RO60, CSMD3, WNT2B, RCOR2, AUTS2,
GAS2L3, PRTG, GREB1L, CRMP1, KDM5B, FBXO21, RP3-525L6.2, IFT140, CYP26C1, TMEM47, MCC, DPYSL5, GRM2, SH3RF1, TBC1D16, MEGF10, BCAN, SGCB, QRICH2, CNTFR, NES, BMPR1B, HNRNPA1, ACTG1, RP11-472F14.4,
KLHDC8A, MAGED4B, RAF1, SRGAP3, ZNF521, CTC-459F4.6, MPZ, UBXN7, SMIM17, RUFY3, HDHD2, HNRNPH3, TSPAN3, HDAC2, NCBP2, WSB1, PTTG1IP, WDR93, CTD-2027I19.2, KLHL2, ZC3H12C, TRIM32, VGLL4, GDF10, GSTA4,
SDK1, BFSP2, KLHDC2, HMCN1, ZSCAN23, CRB2, TTYH3, SNAI2, MN1, MS4A6E, TUBB3, KIF17, H2AZ2, STON1, WNT1, FOXO3B, SYT11, IGFBPL1, SPSB4, RP11-115M14.1, RP11-430C7.2, KRT8P30, PLOD3, MYH10, CAB39L,
USP22, HECTD2, LRP4, ROPN1B, MYEF2, SLC18B1, THBS3, IPO9, ALX1, RGMB, APP, STK38L, NREP, LRRN1, RBM4, IGDCC3, KLHL25, DCHS1, OTX1, TLE1P1, TMPRSS11F, FZD10, ZC3H13, RAB38, PKD1P6,
ITSN1, FMN1, ZNF462, LRRC17, POU3F4, RP11-78H18.2, STXBP4, SEPTIN11, BDH2, SMARCC2, COL11A1, EGLN1P1, GDF7, FAUP2, CCDC102B, YWHAE, POU3F2, KIAA1958, MVB12B, SKIDA1, PPP2R1A, SYT9, PHF6, FGF11, AGPAT4
